GO term: exoribonuclease II activity
Species: Gallus gallus
Database: Gene Ontology annotations
Description: Catalysis of the reaction: RNA + H2O = 5'-phosphomononucleotides. Cleaves RNA in the 3' to 5' direction.
Identifier: GO:0008859
Synonyms: RNase II activity
Parent terms: is a 3'-5'-RNA exonuclease activity
Aspect: molecular function
Evidence codes: IEA electronic annotation

Genes annotated directly (2):
- DIS3L (DIS3 like exosome 3'-5' exoribonuclease): enables, IEA
- ERI1 (exoribonuclease 1): enables, IEA
